microRNA set: ASXL1
Species: Homo sapiens
Database: miEAA, miRTarBase mature

microRNAs (29):
hsa-miR-1207-5p, hsa-miR-1321, hsa-miR-149-3p, hsa-miR-15a-5p, hsa-miR-15b-5p, hsa-miR-16-5p, hsa-miR-193b-3p, hsa-miR-195-5p, hsa-miR-3190-3p, hsa-miR-331-3p, hsa-miR-3681-5p, hsa-miR-4270, hsa-miR-4441, hsa-miR-4463, hsa-miR-4728-5p, hsa-miR-4736, hsa-miR-4739, hsa-miR-4756-5p, hsa-miR-4763-3p, hsa-miR-484, hsa-miR-6077, hsa-miR-6732-5p, hsa-miR-6754-5p, hsa-miR-6785-5p, hsa-miR-6835-5p,
hsa-miR-6849-5p, hsa-miR-6883-5p, hsa-miR-7-5p, hsa-miR-7150
